GO term: COG complex
Species: Danio rerio
Database: Gene Ontology annotations
Description: A multisubunit tethering complex of the CATCHR family (complexes associated with tethering containing helical rods) that has a role in tethering vesicles to the Golgi prior to fusion. Composed of 8 subunits COG1-8.
Identifier: GO:0017119
Synonyms: conserved oligomeric Golgi complex; Golgi transport complex
Parent terms: is a vesicle tethering complex; part of Golgi apparatus
Aspect: cellular component
Evidence codes: IBA biological aspect of ancestor; IEA electronic annotation

Genes annotated directly (5):
- cog1 (component of oligomeric golgi complex 1): part of, IEA
- cog3 (component of oligomeric golgi complex 3): part of, IBA
- cog5 (component of oligomeric golgi complex 5): part of, IEA; IBA
- cog6 (component of oligomeric golgi complex 6): part of, IEA; IBA
- cog4 (component of oligomeric golgi complex 4): part of, IBA
